Organism: Sus scrofa
Source: Gene Ontology annotations
Aspect: biological process
Evidence codes: IEA electronic annotation

Genes annotated directly (1):
- TWIST1 (twist family bHLH transcription factor 1): involved in, IEA

GO term: positive regulation of endocardial cushion to mesenchymal transition involved in heart valve formation
Any process that activates or increases the frequency, rate or extent of endocardial cushion to mesenchymal transition involved in heart valve formation.
Identifier: GO:2000802
Synonyms: positive regulation of endocardial cushion to mesenchymal transition involved in valve formation
Parent terms: is a positive regulation of endocardial cushion to mesenchymal transition; is a regulation of endocardial cushion to mesenchymal transition involved in heart valve formation
Regulates: positively regulates endocardial cushion to mesenchymal transition involved in heart valve formation
